axon extension involved in regeneration
Homo sapiens, miEAA, miRPathDB GO Biological process mature

microRNAs (2):
hsa-miR-509-3p, hsa-miR-9-5p
